# Dapiprazole hydrochloride

Organism: Homo sapiens
Source: DSigDB
Evidence: approved drug, PubChem bioassay activity

Targets (3):
- ADRA1A (adrenoceptor alpha 1A)
- DRD3 (dopamine receptor D3)
- ESR1 (estrogen receptor 1): Potency 3.7578 uM; Ratio Potency (uM) 22.9916 uM; Potency 26.8325 uM
